# ribosylnicotinamide kinase activity

Organism: Canis lupus familiaris
Source: Gene Ontology annotations
Aspect: molecular function
Evidence codes: IBA biological aspect of ancestor; IEA electronic annotation

Catalysis of the reaction: beta-nicotinamide D-riboside + ATP = beta-nicotinamide D-ribonucleotide + ADP + H+.

Genes annotated directly (2):
- UPRT (uracil phosphoribosyltransferase homolog): enables, IBA
- NMRK1 (nicotinamide riboside kinase 1): enables, IEA

Identifier: GO:0050262
Synonyms: nicotinamide riboside kinase activity
Parent terms: is a kinase activity; is a phosphotransferase activity, alcohol group as acceptor
